tyrosine transport (GO:0015828)
Mus musculus, miEAA, GO Annotations indirect mature

microRNAs (12):
mmu-miR-1195 mmu-miR-1199-5p mmu-miR-19b-3p mmu-miR-298-5p mmu-miR-3089-5p mmu-miR-30e-5p mmu-miR-363-5p mmu-miR-425-5p mmu-miR-694 mmu-miR-706 mmu-miR-709 mmu-miR-876-5p
